GO term: 3'-5'-DNA exonuclease activity
Species: Schizosaccharomyces pombe
Database: Gene Ontology annotations
Description: Catalysis of the sequential cleavage of mononucleotides from a free 3' terminus of a DNA molecule.
Identifier: GO:0008296
Synonyms: 3'-5' exodeoxyribonuclease activity; 3'-5'-exodeoxyribonuclease activity
Parent terms: is a 3'-5' exonuclease activity; is a DNA exonuclease activity, producing 5'-phosphomonoesters
Child terms with annotated genes: single-stranded DNA 3'-5' DNA exonuclease activity (3); double-stranded DNA 3'-5' DNA exonuclease activity (2)
Aspect: molecular function
Evidence codes: IBA biological aspect of ancestor; IEA electronic annotation

Genes annotated directly (3):
- cdc6 (DNA-directed DNA polymerase delta Cdc6): enables, IBA
- mre11 (Mre11 nuclease): enables, IEA
- SPOM_SPBC17A3.08 (deoxyribonuclease Tat-D): enables, IBA

Further genes annotated to more specific terms (4):
apn2 cdc20 meu32 pog1
